synaptic target attraction
Drosophila melanogaster, Gene Ontology annotations

The process in which a neuronal cell in a multicellular organism recognizes chemoattractant signals from, and grows towards, potential targets.

Identifier: GO:0016200
Parent terms: is a positive chemotaxis; part of synaptic target recognition
Aspect: biological process
Evidence codes: IEA electronic annotation; IMP mutant phenotype; TAS traceable author statement

Genes annotated directly (5):
- Con (Connectin): involved in, TAS PMID:10218152
- NetB (Netrin-B): involved in, TAS PMID:10218152
- Sema2b (Semaphorin 2b): involved in, IMP PMID:21521614
- Ten-a (Tenascin accessory): involved in, IMP PMID:22425994; IEA
- Ten-m (Tenascin major): involved in, IMP PMID:22425994; IEA
